Gene list: Decreased Embryonic Epiblast Cell Proliferation MP:0011192
Species: Mus musculus
Database: Enrichr library MGI Mammalian Phenotype Level 4 2024
Set type: genes associated with a phenotype
Resource: http://www.informatics.jax.org/

Genes (10):
Bmpr1a, Borcs6, Dido1, Elof1, Foxd3, Gtf2i, Smad4, Tpt1, Wee1, Zwint
